Transcription factor: WRKY28 (AT4G18170) (part 1 of 4)
Species: Arabidopsis thaliana
Database: AGRIS AtRegNet

DAP-seq targets, PMID 27203113 (9595):
AT4G16355, AT2G40520, GLIP2, PPa6, SEC1B, AT2G16210, AT2G20562, AT3G59020, AT5G59970, NDPK1, AT5G63990, AT1G07650, EXO70B1, AT5G41740, AT1G59910, AT1G15190, AT4G34270, NIR1, AT1G27850, AT4G10000, AT4G39320, NAI1, AT5G35200, WRKY14, AT1G63730,
AT1G35220, AT1G47280, AT1G78060, AT2G29620, AT5G08650, YUC8, AT3G01311, AT5G57040, AT3G58340, GolS4, AT3G01870, AT4G34480, AT1G19380, DES-1-LIKE, AT3G58330, CSLD6, LEJ1, ML2, SCPL15, AT1G22120, AT3G55700, AT1G16230, AT5G57480, AT1G02740, AT3G61389,
AT1G17600, AT4G20770, UTR6, AT1G28260, AT3G52900, ACS5, TTL4, AT5G49560, OFP18, CYP705A23, AT5G10780, AT2G07155, AT5G48960, MIR169h, SPT1, S6K2, AT4G16540, RHF1A, TT2, CSLA02, AT5G37010, IKU2, XTH24, AT5G64830, EDE1,
NDB3, RTNLB3, AT3G44710, AT2G27375, WAKL7, SPT, AT2G47820, AT3G02250, AT5G35111, AT5G35965, NTMC2T5.1, PNP-A, AT1G25570, AT3G45820, AT5G24740, CSLA14, PMT1, AT5G45500, RIN2, HCF152, AT2G25975, AT1G15810, MMD1, AT5G57500, AT2G37890,
CYP718, MSH3, AT5G08010, AT3G04310, AT2G25410, AT2G04220, AT4G03695, AT4G26290, SD1-29, PRE1, AT5G53910, NdhU, EME1A, AT2G07483, AT5G38020, AT2G13851, AT3G56720, AT4G36430, FLA7, ARF1, GXM3, DRB4, AT2G03915, AT3G32043, AT1G33840,
AT3G57700, AT2G32130, AT5G48540, AT1G34690, RLP18, PP2-A3, HCC2, AKINBETA1, CCR3, AT1G63820, NAC023, AT1G43770, pPLAIIIbeta, AT3G13000, AT3G29755, AT1G33070, AT2G05340, HB17, YSL7, AT4G12065, VOZ1, AT2G41380, D2HGDH, STOP1, AT4G08953,
AT1G18740, AT2G38350, AT5G05070, ATHM2, NAC050, LINC2, AT1G51823, BZO2H3, AT2G01560, AT1G24140, AT4G12990, AT5G54720, HSFA6B, NINJA, AT5G65620, AAPT2, AT1G75530, AT1G44707, AT4G08275, CSLC04, AT4G23350, ZIP2, AT3G26934, AT4G13040, AT5G48500,
MIR159b, AT1G26930, BAK1, AT1G01355, AT3G52500, AT3G09032, AAP3, NAC042, PIRL8, AT2G29970, AT1G37000, XTH30, bZIP1, AT2G13665, TCP24, ATM1, AT1G44180, PIP5K9, CSLD5, CYP715A1, AT1G15620, AT5G61170, AT5G05060, AT5G59260, AT1G67060,
EXO70F1, AT3G15935, AT3G14840, AT2G32320, AT4G32530, RS41, BAM6, AT4G23490, cycp3;1, JAZ1, PIP5K2, NUDX26, AT2G47630, HCF136, ATVPS33, AT3G45490, AT1G02270, AT2G37370, AT2G44800, AT5G51590, AT1G50340, HK2, AT3G18950, SDR5, AT3G25290,
AT2G02030, AT1G26610, RBOH F, CLE41, AT3G46370, GH9B1, MKK3, PUM13, RLP30, CER2, AT1G05291, CIP111, AT1G05170, UPL4, ABCG43, RFI2, AT1G65845, AT2G47320, AT3G49630, PMAT2, AT4G39560, AT5G37250, XBAT31, AT5G65220, AT5G27770,
AT4G10680, AT1G21440, AT1G54955, AT2G39500, LCR84, AT1G56210, AT5G19700, MIR426, AT1G17860, HAE, AT2G02410, UGT85A2, AT5G19015, HAC4, AT5G09800, AGL80, CCT1, AT3G48180, AT5G25280, MIR156d, RTFL1, AT5G61470, AT3G02840, PEP7, UBC16,
UBC11, LACS3, AT2G25355, AT2G04860, AT4G31650, DAR4, AT4G18810, COV1, AT3G50764, AGC1.5, RGF8, AT1G51820, FIM5, CYP81K2, TOZ, ARR9, AT2G03972, CLE13, PCAP1, AT1G32690, AT5G45780, AT5G02360, AT2G22750, RK1, RTFL8,
AT3G26747, CXE20, AT5G05350, AT5G59830, AT5G66790, MYB15, AT5G57750, AT5G25754, XT2, AT4G23540, AT3G50651, AT1G25460, AT1G31390, AT3G61280, AT2G30766, AT2G28970, AT2G39420, AT4G38260, AT2G16835, SPL14, AT3G57030, AT3G27610, NCED4, AT2G03010, AT1G53370,
SSP4, AT5G49301, AT5G42930, AT4G15050, ROPGEF4, AT2G14878, GRP17, UCNL, DRP5A, PE11, AT1G62840, ERG28, AT1G64385, AT1G67480, AT4G15755, AT2G25760, AT3G19660, AT3G45851, AT4G32000, AT2G07400, SCPL19, AT2G47280, AT1G61750, AT1G71828, AT1G20490,
AT3G22275, AT2G03250, IDA, AT1G63070, ZFN2, PREP1, AT1G34044, AT3G54780, RGF2, GPX2, IDL5, AT2G15765, AT5G41660, AT5G25800, AT5G14080, AT1G68960, AT4G24973, NAC083, AT1G50732, DVL21, AT2G37195, B70, BLH3, TRM24, AT1G64490,
AT2G36210, RIF10, AT4G27660, AT1G65486, OCT6, AT3G33058, UP6, AT1G23560, HSFB4, AT2G35090, AT3G03680, RUP2, AT1G07520, AT5G12340, JAR1, AT1G05925, AT2G23834, ADF1, EIL1, AT5G02970, AT2G10950, AT1G64142, SHM7, AT4G34150, EMB3012,
AT3G27999, GER2, SUVH6, AT2G01050, NIMIN1, AT5G11900, AT5G38010, AT2G46375, FKD1, AT3G32980, AT5G36080, AT4G10507, AT1G73530, AT5G60310, AT3G49350, AT1G05790, SLY2, bZIP75, ABCC5, AT3G21295, AT4G36150, AT3G27410, AT1G59710, AT3G06210, SUR1,
SHN2, AT1G08350, NAC044, AT5G14410, LOG1, AT3G49960, PIE1, AT1G32650, AT3G53810, AT2G44360, AT1G66070, AT4G11945, AT1G11990, AT4G04730, CENP-C, AT1G32928, AT5G63340, ARG1, SNF7.2, AT1G65485, ATG8D, AT4G08033, CAL, AT2G23330, TTL1,
AT3G11770, emb2738, AT5G51560, AT2G38480, AT4G08395, AT3G01472, AT5G46950, AT5G56690, AT4G26710, AT1G09400, CYP705A13, DD46, AT3G19240, cICDH, AT1G31300, EP3, MES15, AT1G52960, TUA6, AT5G65166, AT1G62766, HAM4, AT4G00070, AT5G45460, SUVR1,
AT1G65990, XTH2, AT1G02990, AT4G30500, AT3G19900, AT2G41650, AT5G28235, TPS14, AT3G47590, AT2G39960, CLE7, AT5G46720, AT5G17780, AT5G02680, IPT1, AT5G43740, AT3G60520, AT1G55840, PREP2, ENP, AT1G49790, AT3G12760, AT5G66290, AT4G10320, AT5G54100,
SGT, CSLC5, INT4, AT1G48220, AT1G53163, AT4G14368, AT5G13500, AT1G70050, AT2G23520, AT5G43520, AT1G09250, XRCC4, AT2G40270, SEC22, ERD1, AT4G08990, AT1G13485, AT1G69910, XLG2, AT5G16210, CLT1, AT3G55410, RAV1, SETH3, AT5G62770,
AT1G29951, EDS5, HST, PERK11, AT1G31220, GSTU23, MYB67, AT2G34000, AT3G58090, AT2G15690, AT1G32160, CCOAMT, AT4G24175, GTC2, CYP86A8, AT3G25610, IRT1, AT5G56061, AT1G72250, AT3G43250, APC2, AT5G38200, U2.6, AT3G44840, AT2G03470,
CYP81D7, AT1G78260, AT1G14600, AT1G35745, AT5G53420, AT1G30080, HSF4, AT3G55960, AT1G75460, AT5G01734, NSL1, SMO1-1, AT5G44600, CAMBP25, SAE2, CLE18, AT1G69520, AT1G65500, AT3G10090, AT5G42620, CLH2, AT5G35570, AT1G66530, AT5G17910, EXT13,
MYB58, AT3G03845, AT2G02660, AT5G37480, AT4G31115, THO7, AT1G49800, ATK4, PIR121, AT2G15170, LOL1, AT3G12910, SAE1A, AT3G50640, AT1G19040, LOG8, AT3G30835, GRX4, AT4G30230, SFH3, AT1G28327, AT3G60660, ERF9, EIF3B-2, ROP9,
WNK2, AT3G17365, WAKL5, AT1G60180, AT5G40290, AT5G19050, AT5G27530, AP4.3A, NUDX19, CR88, AT3G29034, AT4G06585, AT5G49110, PGL1, AT1G08750, HB-1, PAO1, BST1, AT2G14590, AT2G18910, AT5G02520, AT3G01513, AGL102, AT1G79245, AT4G01130,
WRKY15, CAM3, AT5G04650, AT2G14110, AOX1A, AT3G03773, NTMC2T6.1, CRK5, AT4G11310, AT4G08028, AT1G09645, AT1G61550, AT5G09760, AT4G38550, AT4G10390, AT2G32520, AT5G64550, AT2G41450, MYB109, PPDK, AT4G08340, MYB72, ELF3, AT3G58380, ST2B,
GAD, AT3G56890, CYP716A2, AT1G09750, AT4G38790, AT4G39830, ENODL18, AT1G11200, AT5G01570, AT3G02890, AT5G47445, AT4G06676, AT3G42280, XIH, AT1G18170, AT1G31130, AT3G30281, AT5G24580, PAP3, AT2G29010, AT1G56140, AT3G23245, ECHID, PRX52, AT1G05960,
AT4G29780, AT5G47710, AT4G08596, B ALPHA, AT3G03776, AT1G70450, PAL1, EXL7, UMAMIT32, AT5G23610, AT4G10860, AT5G45170, AT1G32120, AT1G26850, ENODL12, AT3G51330, OFP17, LECRKA4.3, TIP1;3, ADNT1, AT5G08670, AT2G26240, SIP1, COL5, AGP18,
AT2G18010, AT5G54620, AT2G18630, AT1G62550, AT3G07350, AT1G77270, AT2G28625, CER3, AT5G55460, AT1G51040, WEB1, PKDM7D, ERF5, EDL2, LHT1, WRKY54, ERO2, AP2, SYP125, AT3G43826, AT1G52060, CAX4, AT3G05320, AT2G41445, AT2G29910,
PGL34, AT2G19010, AT1G52810, CP1, FAS2, AT2G13940, FTIP1, ALG10, ABCB1, AT1G51870, AT4G28088, COX19-2, NAS2, MYB2, AT3G02590, UGE3, AT1G45170, AT3G04250, AT1G27040, LCR22, AT5G02590, AT2G27870, AT2G37160, AT1G16940, PUP14,
PDE337, AT2G32140, AT1G76460, AT3G52870, UBQ7, DGK2, AT2G25030, AT1G80570, CAX5, AT2G43371, AT1G51310, AT1G62301, ZF2, AT3G27884, AT5G64395, KOR2, AT5G11660, OEP16-1, AT1G63570, AT2G16530, CNI1, AT3G30460, AT1G72210, AT3G62330, LRR XI-23,
AT4G34550, CAM2, AT1G31050, AT1G31490, AT3G26770, AT2G12462, AT1G70505, AT2G06090, CRK13, AT3G13845, AT4G29590, CIPK17, AT4G09880, AT1G51350, AT3G08820, XTH33, AT4G22630, AT1G23510, PRP40A, AGB1, ACI1, AT2G41710, AT5G44400, AT4G32915, PIT1,
PAB2, AT2G03821, AT1G13940, AT5G66390, AT4G04320, AT3G27110, AT2G30660, AT1G66180, AT3G15350, SZF1, AT5G66860, AT3G16070, RID3, ASN3, AT1G23205, AT5G39020, MYB105, AT4G28340, AT1G59835, SKIP5, AT5G52390, AT3G22850, AT5G14260, BARS1, WRKY18,
AT2G12646, BETA-OHASE 2, AT1G10682, BRXL4, AT5G08230, AT3G07310, AT5G54062, AT3G23160, XBAT34, AT2G27160, MEE39, AT3G10185, DEG6, AT1G26170, AT4G36610, AT5G25422, AT1G17090, GSA1, AT3G45260, HMA5, SRF8, AT5G60580, AT2G43150, ZIP11, UTR3,
RLP40, AT3G48650, AT1G68735, AT1G03590, AT1G60480, AT2G17760, AT5G08240, MTPA2, PERK6, AT5G46417, GLIP4, LOX3, AT1G23000, RABA1e, PSK4, AT2G29150, CIP4.1, AT4G00700, GATA20, AT4G14622, PHT1;4, AT2G01580, AT5G17930, AT2G22520, AT4G07510,
AT2G46535, PRXIIF, AT5G52272, AT3G28450, AGP15, AT5G54090, AT5G43196, AT4G29270, AT5G20860, AT5G51340, MBD11, ETC2, AT3G61898, AT1G22570, ARK2, BGLU33, AT5G61835, AT5G35945, TTL3, AT4G32560, AT2G31820, AT5G21090, AT4G28770, AT4G10300, AT5G23520,
AT1G49870, AT4G17910, AT4G00695, AT4G31810, AT3G62200, LTP, AT5G43440, AT4G11800, AT1G30910, AT2G42980, KT2/3, AGL21, AT2G44340, AT5G65480, TAT3, AT3G13950, AT5G42360, AT5G28295, AT3G28940, AGP6, TGA1, PP2C5, SCRL9, AT4G16855, AT3G09050,
AT3G32050, EMB1303, AT5G17630, AT2G29340, AT1G68470, UBQ12, AT1G69860, ELI3-2, AT5G57120, AT1G30070, AT2G14635, AT3G61560, AT1G71730, AT3G63052, AGL79, AT2G42360, CCR2, AT3G45242, MYB10, TRX2, AT3G42970, WRKY11, AT1G06923, AT1G13230, AT5G23989,
AT3G13560, AT1G06980, AT1G13970, PROT1, AT5G33382, CIPK5, ARA-2, AT2G20350, AT5G52970, AT5G52940, AT3G21650, PROPEP2, AT2G15750, AT5G47020, AT1G30030, AT4G15670, AT1G51840, AT4G19190, CRK34, LCR71, SLD2, AT5G15080, AT5G37017, SERAT2;1, AT5G66985,
PHT1;2, AT3G26080, AT1G19810, AT3G14060, LQY1, AT3G62180, WRKY55, AT4G39860, AT3G03000, AT2G17740, AT5G44690, AT5G28894, AT3G27250, ACS6, TOC64-III, IDD5, AT3G50050, AT1G10410, AT5G54145, AK-HSDH II, NRT2.3, AT1G17145, AT5G14602, AT5G49120, AT3G28810,
AT5G65320, AT1G61900, AT5G57150, AT2G47720, HMA2, AT1G67190, DEG7, AT4G27610, CAT4, EXO70B2, AT1G43675, FAF2, MPK10, MYB112, AT1G52930, AT2G43690, GPAT6, AT1G62010, AT1G07280, SAM1, BOP2, CYP83B1, AT5G52550, AT1G19840, AT3G05920,
AT5G22890, AT2G05786, AT5G15790, EMB2786, MIR396b, GS1, UBC10, XID, AT2G19740, AT1G77960, AT5G51910, AT4G11845, MIR472, AT5G35735, AT5G08690, SGT1A, AT3G14395, AT3G14240, WIT1, ZAT11, AT5G01120, UGT84A4, AT3G15140, AT5G51490, AT1G30590,
COX6B, AT4G38030, GulLO2, AT1G54310, FH19, NRT2.6, ROPGEF11, CYCD4;2, AT5G11910, G3Pp1, AT5G60010, AT2G42110, RPA1A, AT5G25970, AT3G55252, AT5G67620, AT1G75166, AT3G46600, ACR6, AT1G45231, AT1G19010, AT3G18450, AT5G11600, AT5G28300, AT5G24940,
EXPA1, ATMAK3, AT3G27520, GA2OX8, ATMND1, AT3G15810, ABCG11, TPPG, MYB53, AT3G47050, AT2G16930, FRS2, AT1G21280, WNK4, AT5G25860, AT5G57710, AT1G16040, AT1G09370, AT2G03580, AT5G25170, AT1G31983, AT3G26020, GH9C3, AT1G65490, AT5G45180,
PUR ALPHA-1, MC2, AT5G39430, ATTPPA, AT2G18420, AT4G11560, AT5G28491, MIR858a, GPAT7, LSM1B, G6PD6, CRF3, EXPB4, AT5G10340, AT1G78400, AT4G06613, AT5G27750, AT1G10417, AT5G28285, SYP71, AT5G52050, EDR2, AT3G16565, EXPA9, AT1G13310,
AT4G05310, DAR7, AT4G35110, YLS5, AT5G50330, AT1G52415, VLN4, ATL3, AAT, AT5G60730, AT4G28397, EMB3108, AT4G06542, AT1G52320, AT5G61560, AT3G59570, AT3G55590, MLO12, AT3G29771, TPR8, AT4G39610, AT1G05220, AT4G07950, AT1G33780, AT1G30730,
CDKB1;2, AT4G13266, AT5G66490, PSD2, AT3G23530, AT5G36980, AT2G46890, AT1G01320, AT5G23760, AT1G04430, NTT1, AT3G24130, AT5G25270, AT4G09490, AT3G52700, BBX32, AT3G10720, AT5G63200, CYP705A33, AT3G26000, AT5G55056, AT2G28690, AT1G09550, AtSec20, AT4G03505,
AT3G18580, AT3G16510, AT5G31770, AT3G28160, ABIL1, AT1G66870, APRR4, AT1G09260, AT3G13880, AT3G33055, CYP71B3, AT5G17760, AT1G36060, AT5G22050, AT5G11470, AT1G69980, AT4G04120, AT1G11740, AT1G74870, AT3G59320, AT5G04960, RAP2.7, bHLH34, GPAT1, AT1G60400,
AT4G16235, AT5G19300, GRF7, AT5G06980, AT3G55690, MIR824, WAVH2, ABCA6, MPK18, AT2G29790, ORC5, ABCD1, NRPC1, NIA1, AT2G36470, AT1G76360, AT1G80630, AT5G43640, AT3G46420, AT5G07910, AT1G70030, AT5G16950, PGP1, AT2G04046, AT3G29725,
AT2G35050, AT4G12090, U2B'', AT5G38510, RPN8A, AT5G11325, CPK7, MSS1, AT1G70600, AT5G23350, AT1G54410, SSN2, AGL16, PTAC18, AT1G51230, AT5G53380, ALY1, AT1G36280, TCP16, AT1G53980, AT5G27238, LUH, CLE14, ACBP5, AT1G14820,
AT3G11395, RGXT2, AT3G17230, AT1G66780, ARF20, AT2G35250, AT1G21070, IRE1-1, AT3G15548, AT2G28080, AT3G17580, AT3G22800, AT3G16060, AT3G47000, AT1G14630, XYP2, AT5G47225, AT1G33930, CYP707A1, AT1G45832, AT1G02460, AT4G29735, AT1G72690, AT5G43401, AT3G12100,
AT4G11521, AT2G44030, AT4G23364, TET14, AT3G57060, PSK3, KP1, DCL2, AT3G49744, AT3G21620, AT3G43652, AT3G07070, AT3G57210, AT5G30380, AT5G59270, GPDHp, GRF8, UMAMIT39-psi, NAP1;4, AT3G20530, GH9B17, AT1G78860, GR1, ATATH8, AT4G23030,
AT5G44910, AT4G31430, DGAT3, AT5G45590, AT3G27990, SERK5, AT1G32670, VPS26A, MYB70, AT5G09463, AT5G40348, MAC5A, AT5G22190, AT5G60370, AT2G23067, AT3G26742, AT1G15840, AT1G09510, AT3G05350, AT3G13440, NDB1, AT1G69350, CKX7, LYM1, AT2G35360,
AT5G66310, AT1G66245, HYD1, AT2G42320, RALFL18, SWEET11, AT1G14020, RCI3, YUC3, AT3G06995, SP1L3, UBC30, AT5G46960, AT1G76780, SYTD, HERK1, OPS, AT4G17690, AT5G59616, AT3G25600, AT3G18840, NAP1;3, AT4G19570, AT3G58890, AT5G53070,
AT3G28880, LCR16, TOC64-V, WRKY22, AT5G09672, AT5G04760, AT5G44582, DRM3, MEE40, GDH1, AT4G10980, RR23, AT5G14230, NAKR2, AT4G23590, CYS2, MIR166b, AT5G59450, AT1G57790, BASS2, AT4G28360, TERT, AT4G17215, AT3G62907, MYB47,
AT3G04000, AT2G36040, TRM25, AT3G28350, CRK7, HMGB5, AT2G14420, AT1G52710, AT1G12590, AT1G06480, AT4G30400, AT1G01100, MCM2, AT4G19520, AT1G22403, UGT72E3, AT5G05200, AT3G45256, AT5G33432, HAB2, AGP16, AT5G46195, RAP2.10, GRP9, SHP1,
AT1G65080, AT3G58630, RALFL30, SUC1, AT1G17147, CYP71B22, SNAP33, AT4G24970, SAHH2, AT5G48560, pde194, CYCA2;4, AT3G47150, ABCG41, AT1G49450, CYP705A5, AT3G15357, AT3G26115, AT4G10510, FBS3, AT5G65490, SFR6, AT3G11920, ENODL22, EMS1,
AT3G01190, AT2G33360, ERF6, LYK4, AT3G17152, AT4G39270, AT3G30751, FASS, RTL1, AT1G23220, AT4G18670, AT1G21520, DREB2C, PHT1;3, AT4G30170, AT2G30740, GUS1, NAC011, AT3G13500, AT3G48020, AT2G44600, NIP3;1, PGIP1, AT1G73740, AT2G02690,
BSU1, AT2G04135, AT1G76892, WRKY40, AT4G12840, AT5G47920, SULTR3;5, ACR7, AT2G35850, NCED2, AT3G53310, SGT1B, AN, BT2, MVP1, JAZ10, HAM2, CYP51G1, STY17, AT3G49340, RGP3, AT1G27580, AT3G55870, AT5G35760, AT5G57970,
AT1G74360, AT5G28630, LCR12, AT2G25210, delta-ADR, scpl30, AT5G26790, B73, PC-MYB1, CIPK23, AT5G28000, UGT71D1, BTI3, AT1G61080, AT3G07930, AT3G14100, AT3G24490, AT5G29708, HDH, AT3G13965, AT3G57470, AT4G19590, AT2G33435, AT1G24148, AT1G51330,
CYP81D8, AT4G25160, AT1G32930, AT2G25480, BAP1, TIM23-3, GLR3.3, AT5G23490, AT5G49470, SUVR2, AT1G63480, PP2A, AT1G54880, AT4G02655, AT4G33467, AT3G57580, AT1G61440, SWEET2, AT5G64790, AT5G52410, HBP5, AT3G15358, AT2G33930, MYB69, Y14,
SCPL12, AT2G31440, ALIS1, AT5G35777, AT4G21363, AT4G35733, AT1G61100, AT5G46200, AT3G05165, AT1G04360, AT2G46495, CKX1, FIP2, AT2G17064, AT2G42650, AT5G28463, AT2G28310, NRPA1, AT1G70430, LPA1, IPT8, AT3G54270, RLP24, AT1G61500, AT2G33690,
CMPG2, AT1G51670, ABA4, MEE55, AT1G49050, CYCD3;2, AT2G30650, AT3G21755, AT1G14240, COPT3, AT3G11300, APM1, AT1G75394, CLE1, AT5G67150, AT5G51730, HDG1, AT3G58300, AT2G36330, EXO70G1, AGD8, AT5G40300, AT1G64680, AT5G35540, AT5G41280,
AT5G23970, BSK2, TPPJ, AT1G55175, RLP47, AT5G23180, AT1G47900, SULTR3;1, AT1G77200, AT1G33640, AT5G65305, Haspin, AT3G26360, AT4G03945, AT5G40510, AT5G20600, AT3G24780, AT2G39980, AT5G17110, AT2G31130, LCR39, AT2G36895, AT1G09170, AT1G36350, ERD7,
AT2G23755, IAA18, CYP94B2, RLP36, AARE, AT5G25415, AT3G17090, CYP82C4, AT4G37950, AT4G16840, AT3G29000, AT1G33550, AT1G03370, AT1G53630, MEF8, AT1G74680, AT3G10430, EMF2, AT1G50730, AT5G66260, AT3G23360, AT1G28990, RABA2c, AT3G29781, AT1G58007,
AT1G58410, AT4G04480, MPK15, MYB11, NIP5;1, AT3G44150, HOL2, ftsh3, GRP3S, KCS8, AT1G05894, AT2G35570, AT4G02480, AT4G28030, AT2G05410, SRO5, AT1G20740, AT5G53135, AUG3, AT3G21960, AT5G11840, AT5G43830, AT1G29715, AT5G03620, AT5G56200,
AT5G28635, AT5G67410, AT1G21730, AT3G10260, ACHT1, BETA-VPE, AT5G41580, AT5G12300, ERS1, AT1G78730, AT4G02940, CEV1, FC2, CAT3, AT3G56470, CYP82C3, GATL10, AT4G36988, CYP96A13, AT2G28990, AT3G05830, IWS1, DEX1, AT4G13620, SAP10,
MIM, AT5G10080, AT3G58720, AT3G30778, PDF2.5, AT5G54370, AT5G27495, WRKY28, SRF5, GolS5, AT5G56960, SAG20, CPK9, AT3G53342, DRB3, AT4G31875, AT3G10780, CNX5, GASA5, AT2G35410, AT3G14380, CNGC11, NAC019, AT1G80133, SOFL1,
EPF2, VOZ2, AT1G33790, MYB86, NOV, AT5G57580, AT3G49160, TGG3, HAT14, FAMT, AT1G44790, AT5G28090, PTI1-4, AT3G20640, GAD4, AT5G18210, AT5G23212, AT1G04501, AT2G24130, AT2G30230, AT2G39210, AT3G42830, PP2-A4, KEA4, AT3G44274,
AT5G45720, AT4G32240, GAE1, IPK1, AT1G20370, AT5G22620, AT1G66475, FRUCT5, AT5G24070, AT3G22750, AT2G11330, AT5G53830, AT2G47550, LOX2, ATAF2, AT5G52620, TOC34, PAPS2, HMGS, AT5G67460, PRN, AT2G40925, ERD5, HA4, CW9,
IIL1, AT2G36026, DCP2, AT1G50920, AT5G40680, AT5G44990, AT1G07940, emb1974, EMB2768, RKL1, BSK10, CYCP3;2, IBH1, WIP5, AT3G52920, AT2G32795, GK-1, BIR1, AT1G51850, ITPK1, SPL, AtIPCS2, KCS5, HA1, AT1G30390,
SEC8, DAF1, SBT4.13, AT2G27680, AT3G05810, AT1G21651, AT1G04171, LCR63, AT3G29170, NAP1;2, ATLIG4, EDA24, CHIA, AT5G17680, AT1G70570, AT1G11370, AT5G61495, GH9B16, AT5G23650, AT3G11310, AT3G52030, NCED3, AT3G03670, AT2G28590, AZG2,
TBL24, AT3G07580, AT5G13070, AT5G35470, AT1G77420, AT2G14793, AT4G20310, MIR780, CYP72A7, VDAC3, AT4G13442, OVA9, RLP1, AT1G52191, AT1G05670, ATSTE14B, AT2G11462, AT3G43710, JAC1, HDG8, AT5G10695, AT5G59790, AT2G23860, MIR852, AT5G26286,
AT5G11880, AT4G05160, AT3G30859, Hsp70-2, AT1G30660, ABI3, TTN7, AT4G28450, AT5G02930, AT1G76980, Nek7, AT1G59865, PSEUDOSRKA, CRK10, VLN1, CYP91A2, AT5G54400, TRM27, YSL3, AT2G23870, DOX1, AT2G21020, CYP96A4, LBD19, AT1G33709,
IOS1, AT1G71691, MAF1, AT3G09000, HB51, AT4G30990, AT4G16810, MYB96, AT1G59880, AT3G09510, SEC15B, AT4G31830, AT3G21965, PTL, AT1G69340, CTEXP, AT2G06490, AT1G18410, MEK1, SWEET4, AT3G19663, GATL2, AT3G13370, AT4G39420, AT1G29720,
ANT, AT5G60270, AT3G46710, AT1G55930, ATK5, PAKRP1, AFP3, COBL1, AT1G69890, DABB1, AT2G43620, SRP3, AT5G66590, AT1G13130, GLP5, HB25, AT3G22072, AT1G68585, CAD6, FTSH8, AT1G30960, AT3G10330, AT1G31772, AT5G37476, EMB2769,
AT3G59890, AT1G17010, BME3, LCR37, AT4G21910, AT3G13600, AT5G35798, EXO70A3, AT5G14520, AT1G18720, LCR60, SYP123, CYP706A2, AGD13, CYP86A7, AT5G51400, AT2G35380, AT3G10020, WRKY33, AT3G58520, PIN6, EIF2, ATMPK8, FBH2, LecRK-I.9,
AT5G24210, MYB99, AT1G28400, AT1G35350, AT3G60260, AT2G38010, AT5G14020, AT1G30280, AT5G28253, LIG1, AT2G03810, AT3G06880, AT3G27360, AT1G16225, AT1G12411, FBA8, AT1G68390, HLECRK, AT1G28970, AT1G53635, AT1G63530, AT2G03130, ATCSLC08, AT4G27640, AT2G40020,
AT2G32580, CYP71B14, TPPH, AtRZ-1b, AT1G61610, AT5G02240, NTT, HK1, AT4G09587, AT5G47400, AT5G67340, CLE42, SULTR1;2, AT1G78922, AT5G48420, AT5G37330, AT5G01732, AT5G24750, AT1G05577, AT1G23880, RAD5, sks7, AT1G25500, AT5G54710, PP2-B5,
sks11, NYC1, AT3G16940, AT1G22330, BRL2, AT1G33820, SOG1, AT3G16700, WAG2, BXL2, AT5G41720, RTFL11, AT3G61980, AT1G28120, AT5G65240, AT5G10560, ATYKT62, MPK11, AT1G52700, HXK2, MBD3, AT1G12020, IMB1, AGD6, AT4G11670,
TI2, SULTR2;1, IAA8, AT5G58920, AT2G45750, CYP710A3, GAMMA-ADAPTIN 1, AT3G55677, AHG1, AT3G42791, AT4G40070, AT1G18130, CYP735A2, PERK8, AT3G04500, AT4G11790, AT5G58610, ILL6, FMO GS-OX4, CLPS5, AT4G16080, OVA5, AT2G10931, AT5G41890, CAD5,
AT1G54860, AT3G25720, PRP4, AT4G34420, AT3G25013, IP5PII, AT2G13146, AT5G05090, STP7, SCL28, AT5G15008, AT5G67200, EXT-like, AT2G29000, FMN/FHY, SNC1, NAC057, AT5G25260, AT4G39050, MAB1, AT3G14855, AT3G13662, AT4G09950, AT1G24240, Cpn60alpha2,
AT1G61770, DIC2, ARF17, RL2, SAL2, APA1, CLA1, AT2G39360, ARP2, AT5G22520, AT3G42645, LHCB2.3, AT1G68110, AT5G01440, AT3G26950, AT3G63070, VCL1, AT3G01185, AT2G44130, AT2G31240, MLO3, AT3G11470, AT4G17700, AT3G20620, ARABIDILLO-1,
TYRDC, FD3, AT5G26760, AT4G27340, WIH3, AT1G34545, AT1G44130, AT4G10470, TRE1, AT3G24190, GH9B8, COR15B, AT3G02700, AT3G48960, AT5G52055, AT3G52330, AT4G26940, AT5G07650, AT5G48140, AT4G35985, AT1G55475, AT4G08145, AT4G01110, AT5G36010, XTH31,
5-FCL, ZW9, AT4G09120, KMS2, AT5G25100, AT5G14330, AT1G30310, AT5G66900, eIF6A, AT3G46850, AT4G08850, AT1G66710, PERK10, AT1G12930, ABCI12, AT3G22920, AT1G14710, PK3, AT5G61990, BGAL12, MAPKKK16, ERO1, AT2G45120, TAR2, PLC8,
AT3G42656, AT2G20050, CDT1B, AT1G16520, BZIP49, MIR172c, AIR3, AT4G10140, AT5G04020, AT1G47480, AFB5, AT3G54130, AT1G55450, AP1, EXPB6, AT5G18460, SHM6, LPPepsilon2, GC1, AT2G02960, AT1G04425, CRK39, AT3G50010, AT1G64870, ENODL5,
AT1G76470, TPS8, AT4G35940, ENODL6, CDS2, AT4G36080, GCT, AT5G16990, PRF4, AT5G19070, HKT1, AT2G36724, COP9, BAM7, AAO3, AT3G52105, AT1G11360, BPEp, PATL1, AT2G33205, emb2739, CAF1b, AT3G62380, AT3G62990, AT5G04347,
ATK3, AT1G06149, MK, AT2G29600, ECIP1, CID5, MAP18, AT4G01925, ZIGA4, SWI3C, MEF29, AT5G61880, AT4G08895, MIR862, AT1G21680, AT1G33475, AT1G01080, AT5G39350, AT1G32280, AT3G29830, AT5G22210, AT4G10500, AT4G17612, AT3G45410, AT4G17590,
MIR399a, AT3G48209, AT3G04920, AT5G51812, AT1G72010, AT2G40113, NF-YA8, CRK32, AT4G30090, RHM3, AT4G04925, MEE44, CSLG3, AT2G38890, AT1G48840, DUF9, CcdA, AT3G24610, AT1G52270, NCS1, UBC6, AT1G47655, PTR2, AT3G44516, AT5G65470,
RCE1, AT3G05730, NADP-ME2, IQD13, AT1G58320, CHX2, AT1G53625, AT1G30780, AT1G07440, AT4G07940, AT1G14260, AT5G38905, AT5G67000, AT5G42440, AT1G73600, AT5G28400, AT1G29850, AT2G35030, GolS2, AT4G02410, AT4G32860, AT3G29255, AT3G20085, AT1G67880, RR2,
AT2G34250, AT4G19902, CZF1, EP1, NAC071, AT3G45440, AT4G25870, AT1G47940, AT5G22780, AT2G41060, AT5G58740, AT2G23820, WAVE5, AT4G06750, AT5G12043, LOL2, AT4G26880, SPS1F, TO2, SYN2, AT2G45850, ALY2, PME3, AT3G57120, AT5G66430,
HB16, MT1A, ABCG33, AT5G42420, LYM2, PC1, CYP705A18, MIR168b, WOX1, AT3G33118, AT4G37230, AT3G54790, IQD26, AT5G12940, HMGB3, AT3G01345, AT4G33400, AT1G12938, AT2G33255, AT4G20200, AT4G12050, MUG7, AT5G49760, AT3G27965, AT4G12980,
AT4G15053, AT4G37380, AT2G19210, BBX8, NIP1;2, AT1G56700, ABCG17, AT4G14230, AT2G46550, GIP2, AT1G63810, CRCK1, AT3G26147, UGT78D1, AT4G27560, GUT2, ABCI19, EXPA6, WRKY60, COBL7, AT1G56060, AT4G03300, AT3G18150, AT1G29010, CHX3,
ANL2, HEMC, AT4G31000, AT1G33340, AT1G52180, AT5G19090, AT2G18480, AT5G55830, CIPK4, AT1G52310, AT1G07170, AT5G43455, AT1G06137, PFK3, WOX4, AT1G51920, AT1G63740, AT2G02515, ABCG16, RNEE/G, AT2G07480, CSD2, AT5G42000, LOX4, AT5G38890,
LCV2, PYL13, AT5G10920, AT4G23520, AT5G18360, AT3G10290, PRHA, AT4G23730, AT5G24735, AT4G25040, CYP71B19, AT5G18550, AT1G51300, AT1G24657, AT2G40260, AT3G10950, AT3G13990, CYP710A1, AT5G11340, MS5, FRO3, AT3G16020, AT3G17190, AT1G72880, NRT1.1,
AT1G63522, AT3G56210, AT1G08165, AT3G44230, FUT10, AT5G59640, AT4G17610, AT5G35205, AT1G14640, ATML1, AT3G14340, CIPK26, AT4G10520, OSM34, AAP5, AT5G44575, AT1G51620, RKF1, AT3G50665, AT2G15025, AT5G64572, VIP4, AT2G28280, AT5G64850, AMT2
